Organism: Mus musculus
Source: miEAA, GO Annotations indirect mature

microRNAs (8):
mmu-miR-19b-3p mmu-miR-1195 mmu-miR-30e-5p mmu-miR-759 mmu-miR-709 mmu-miR-298-5p mmu-miR-17-5p mmu-miR-5135

microRNA set: positive regulation of fertilization (GO:1905516)
